Compound: PD134725
Species: Homo sapiens
Database: Probes & Drugs

Targets (4):
- PIK3CA (phosphatidylinositol-4,5-bisphosphate 3-kinase catalytic subunit alpha): biochemical pActivity 6.23
- PIK3CB (phosphatidylinositol-4,5-bisphosphate 3-kinase catalytic subunit beta): biochemical pActivity 6.29
- PIK3CD (phosphatidylinositol-4,5-bisphosphate 3-kinase catalytic subunit delta): biochemical pActivity 8.42
- PIK3CG (phosphatidylinositol-4,5-bisphosphate 3-kinase catalytic subunit gamma): biochemical pActivity 7.04
